Organism: Caenorhabditis elegans
Source: Gene Ontology annotations
Aspect: biological process
Evidence codes: IEA electronic annotation

Genes annotated directly (2):
- myo-5 (MYOsin heavy chain structural genes): involved in, IEA
- unc-54 (Myosin-4): involved in, IEA

Further genes annotated to more specific terms (8):
- cul-3 (Cullin family profile domain-containing protein;Cullin neddylation domain-containing protein;Cullin-3)
- mei-1 (Meiotic spindle formation protein mei-1)
- mel-26 (Protein maternal effect lethal 26;Protein roadkill)
- rho-1 (Ras-like GTP-binding protein rhoA)
- unc-15 (Paramyosin)
- unc-82 (Protein kinase domain-containing protein)
- unc-89 (Muscle M-line assembly protein unc-89)
- unc-96 (CRE-UNC-96 protein)

GO term: myosin filament organization
A process that is carried out at the cellular level which results in the assembly, arrangement of constituent parts, or disassembly of a filament composed of myosin molecules.
Identifier: GO:0031033
Synonyms: myosin filament organisation
Parent terms: is a actin cytoskeleton organization; is a supramolecular fiber organization
Child terms with annotated genes: myosin filament assembly (9)
